Disease: Nevus comedonicus syndrome
Species: Homo sapiens
Database: Orphanet rare diseases and associated genes
Description: A rare, syndromic nevus characterized by the association of typically unilateral, closely arranged, linear, slightly elevated, multiple, nevus comedonicus lesions located usually on the face, neck, trunk or limbs (with or without a central, dark, firm, hyperkeratotic plug and secondary acneiform lesions) with extracutaneous ocular, skeletal, and/or central nervous system abnormalities, such as ipsilateral cataract, corneal erosion, poly-/syndactyly, absent fifth finger, scoliosis, vertebral defects, corpus callosum agenesis, seizures, interhemispheric cyst, intellectual deficiency, and/or developmental delay.
Identifier: ORPHA:64754
Parent terms: is a Rare genetic nevus; is a Rare nevus

Associated genes (1):
- NEK9 (NIMA related kinase 9): disease-causing somatic mutation(s), PMID:27153399
